Organism: Xenopus laevis
Source: Alliance of Genome Resources disease annotations
Evidence codes: IEA electronic annotation

Associated genes (2):
- slc34a2.L (solute carrier family 34 member 2 L homeolog): implicated via orthology, IEA based on SLC34A2 (Hsa)
- slc34a2.S (solute carrier family 34 member 2 S homeolog): implicated via orthology, IEA based on SLC34A2 (Hsa)

Disease: pulmonary alveolar microlithiasis
A lung disease that is characterized the accumulation of tiny fragments of calcium phosphate gradually accumulate in the alveoli of the lungs.
Identifier: DOID:12117
Synonyms: SLC34A2-related condition
Parent terms: is a calcinosis; is a lung disease
